Gene set: Human papillomavirus FA75/KI88-03 E6 protein (gene: E6)
Species: Homo sapiens
Database: Enrichr library Virus-Host PPI P-HIPSTer 2020
Set type: human proteins that interact, or are predicted to interact, with a virus or viral protein
Resource: http://phipster.org/

Genes (14):
- ATM (ATM serine/threonine kinase)
- BAG3 (BAG cochaperone 3)
- BRCA1 (BRCA1 DNA repair associated)
- GRB2 (growth factor receptor bound protein 2)
- SFN (stratifin)
- SRC (SRC proto-oncogene, non-receptor tyrosine kinase)
- STAT1 (signal transducer and activator of transcription 1)
- STAT3 (signal transducer and activator of transcription 3)
- YWHAB (tyrosine 3-monooxygenase/tryptophan 5-monooxygenase activation protein beta)
- YWHAE (tyrosine 3-monooxygenase/tryptophan 5-monooxygenase activation protein epsilon)
- YWHAG (tyrosine 3-monooxygenase/tryptophan 5-monooxygenase activation protein gamma)
- YWHAH (tyrosine 3-monooxygenase/tryptophan 5-monooxygenase activation protein eta)
- YWHAQ (tyrosine 3-monooxygenase/tryptophan 5-monooxygenase activation protein theta)
- YWHAZ (tyrosine 3-monooxygenase/tryptophan 5-monooxygenase activation protein zeta)
